# nuclear export signal receptor activity

Organism: Canis lupus familiaris
Source: Gene Ontology annotations
Aspect: molecular function
Evidence codes: IBA biological aspect of ancestor; IEA electronic annotation; IMP mutant phenotype

Combining with a nuclear export signal (NES) on a cargo to be transported, to mediate transport of a the cargo through the nuclear pore, from the nuclear lumen to the cytoplasm. The cargo can be either a RNA or a protein.

Genes annotated directly (8):
- IPO13 (importin 13): enables, IBA
- XPO7 (exportin 7): enables, IEA; IBA
- NUP42 (nucleoporin 42): enables, IBA; IEA
- TNPO3 (transportin 3): enables, IBA
- XPO1 (exportin 1): enables, IEA; IBA
- RAN (RAN, member RAS oncogene family): enables, IMP PMID:15602554
- CSE1L (chromosome segregation 1 like): enables, IBA; IEA
- XPO4 (exportin 4): enables, IEA; IBA

Genes annotated directly: enables, IEA (6):
RANBP17, XPO5, NUP214, XPO6, CALR, EIF4ENIF1

Identifier: GO:0005049
Synonyms: NES receptor
Parent terms: is a nucleocytoplasmic carrier activity
